Compounds and their targets, Probes & Drugs
Organism: Homo sapiens

XR-5118: SERPINE1 (biochemical pActivity 5.1)
SIDEROXYLONAL B: SERPINE1 (biochemical pActivity 5.28)
SIDEROXYLONAL C: SERPINE1 (biochemical pActivity 5.33)
SIDEROXYLONAL A: SERPINE1 (biochemical pActivity 5.48)
PD179123: SERPINE1 (biochemical pActivity 8.0)
DIAPLASININ: SERPINE1 (inhibitor)
ALEPLASININ: SERPINE1 (inhibitor; biochemical pActivity 5.07; drug target); SERPINA5 (inhibitor); SERPINB2 (inhibitor)
PD059451: SERS (biochemical pActivity 8.9); SARS1 (biochemical pActivity 5.66)
DC-S239: SETD7 (biochemical pActivity 5.34)
PFI-2: SETD7 (biochemical pActivity 6.0)
PD144472: SETDB1 (cellular pActivity 2.0)
PD144471: SETDB1 (cellular pActivity 2.11)
PD144475: SETDB1 (cellular pActivity 2.46)
PD144474: SETDB1 (cellular pActivity 2.57)
PD144473: SETDB1 (cellular pActivity 2.6)
(R,R)-59: SETDB1 (inhibitor; biochemical pActivity 7.02)
UNC100013: SETDB1 (inhibitor; biochemical pActivity 7.23)
PROTAC-O4I2: SF3B1 (cellular pActivity 6.61)
H3B-8800: SF3B1 (inhibitor)
E7107: SF3B3 (biochemical pActivity 8.46)
Pladienolide B: SF3B3 (biochemical pActivity 9.04)
PD194445: SFN (inhibitor; covalent)
PD194485: SFN (inhibitor; covalent)
PD195202: SFN (inhibitor; covalent)
PD195542: SFN (inhibitor; covalent)
PD193149: SFN (stabiliser; covalent)
PD193182: SFN (stabiliser; covalent)
PD193200: SFN (stabiliser; covalent)
PD193211: SFN (stabiliser; covalent)
PD193212: SFN (stabiliser; covalent)
PD193213: SFN (stabiliser; covalent)
PD193264: SFN (stabiliser; covalent)
PD193265: SFN (stabiliser; covalent)
PD193268: SFN (stabiliser; covalent)
PD193278: SFN (stabiliser; covalent)
PD193279: SFN (stabiliser; covalent)
PD193280: SFN (stabiliser; covalent)
PD193281: SFN (stabiliser; covalent)
PD193325: SFN (stabiliser; covalent)
PD193495: SFN (stabiliser; covalent)
